Organism: Dictyostelium discoideum
Source: Gene Ontology annotations
Aspect: molecular function
Evidence codes: IBA biological aspect of ancestor; IEA electronic annotation; ISS sequence or structural similarity

Genes annotated directly (6):
- DDB_G0275813 (hypothetical protein): enables, IBA
- DDB_G0286043 (hypothetical protein): enables, IEA; IBA
- DDB_G0268810 (magnesium-translocating P-type ATPase): enables, ISS
- DDB_G0291384 (hypothetical protein): enables, IEA; IBA
- mmgt (TMEM32 family protein): enables, ISS
- DDB_G0278047 (hypothetical protein): enables, IEA; IBA

Further genes annotated to more specific terms (1):
DDB_G0289985

GO term: magnesium ion transmembrane transporter activity
Enables the transfer of magnesium (Mg) ions from one side of a membrane to the other.
Identifier: GO:0015095
Parent terms: is a metal ion transmembrane transporter activity
Child terms with annotated genes: P-type magnesium transporter activity (2)
